# POU6F2 (POU class 6 homeobox 2)

Organism: Homo sapiens
Source: ChEA3 tissue library, prostate
Content: genes co-expressed with the factor in samples of this tissue

Co-expressed genes (300):
MTCO1P25, ODAPH, DDX25, RP1-296G17.3, RP11-804M7.1, AC111200.2, SUN3, DPP6, NR1I3, AL354828.1, HOATZ, SPATA31A7, CSTL1, POLD4, FAM221B, RP11-90O23.1, RP11-354K4.1, BRICD5, DNAJC17, MGC2752, NPM1P4, POLR1G, DEGS2, GGTA2P, CRLF2,
EMILIN3, RP11-315D16.2, KCTD19, TEKT3, RP11-734E19.1, RPL21P122, MTND4P30, CTC-479C5.12, ANKRD16, SPDYE7P, PHKG1, RMND5B, AIPL1, NQO2, FAAP24, TERB1, STOML1, FOXH1, DGCR6, RPL12P27, PTGDR2, RAD9A, MESD, RPL23AP57, LL0XNC01-131B10.2,
SHC1P2, ARID3A, SRPK2P1, TBCAP3, RP11-290O12.1, PSPN, LRTOMT, RP11-23E10.4, GBP1P1, ZNF90P3, PRR23C, RP11-36C20.1, FUZ, TMEM145, PSMD10P2, CHIAP2, SLC25A48, SIX3, DGAT1, RSPH9, ZNF257, CMB9-22P13.1, FGF22, CHST5, MYL10,
RP11-480O10.2, NAP1L6P, GP1BB, TIMM50, PPP1R27, LYPD5, AC008686.1, ZNF90, SH2D7, TMEM239, RP11-345J4.5, OR8B6P, SLC13A1, ZNF526, ZG16, RNASEK-C17orf49, RP11-390M11.1, KRTAP5-4, RP11-356M20.2, GS1-309P15.4, CCDC74BP1, EIF5AL1, RP11-1016B18.1, GUSBP5, RP11-48B14.1,
RXFP1, ZNF414, SYT14, RPL5P12, AC009967.3, RP11-130L8.3, P2RY11, METRN, ZNF791, RPL23AP38, RPL12P12, RPL12P13, RP5-928E24.4, RPGRIP1, MMAB, HMGB1P1, RPL13AP6, GALNT9, RP11-93O17.2, ABHD1, PRR19, RP11-10G12.2, RPL12P42, SLC5A2, SLC60A2P1,
KLLN, TRIML2, RP11-692M12.5, LYPD4, ARHGAP19-SLIT1, B3GNT4, FAM78A, ITFG2, TRAPPC5, GRK4, CDHR4, SNRNP35, CCL15, RP11-43P5.1, GINS2, GABBR2, RP11-24B13.2, CTC-454I21.3, SLA2, ZNF157, SHCBP1L, ST13P15, CTU1, ST13P2, CTC-484M2.1,
DHRS7B, RSU1P2, SLC39A4, GPATCH1, RPL5P9, AC013474.4, COA8, FOXP3, DND1, BRD7P2, RP4-785G19.2, RP11-983G14.3, DNAJC5B, ZNF788P, YWHAEP1, QTGAL, TBCAP2, RP11-820K3.2, HMGN1P38, RPS8P10, ZNF556, CTD-2192J16.22, PURA, ZNF766, SYT5,
ADAM29, P2RX3, MED15P9, CIMIP2A, PPM1N, CTD-2501B8.1, IFT122, PDE6B, RP11-542C16.2, AC004953.1, CCNB3P1, C12orf43, FAM124A, RP11-113I24.1, ST13P3, TTC36, PIGM, ZNF273, THOC2, RP11-44D5.1, RPL5P24, ANKRD19P, MMP24, HRK, AD000671.6,
NPB, FMO9P, HMGB1P5, DLEC1, MTND2P12, ZNF567, SLC7A9, PTGIR, DNASE2, LIPT2, RPF2, DNAAF1, RP11-434D2.9, TMEM223, BCL7A, CABP7, SMDT1, TYW2, MOV10L1, CENPK, FRG1EP, FUT2BP, CD72, FAM133DP, RP11-15G8.1,
CCDC34, CYP2B6, MIXL1, SLC49A3, SERPINB10, JMJD8, PRMT7, FRG1FP, ARL14EP, KRT42P, CTC-260F20.3, LIN7B, AC129778.2, MOBP, SLC28A2, ZNF771, AC009950.1, TM7SF2, EFCAB10, OR7E14P, WDR55, PPP1R14D, ANKRD20A17P, DSTYK, RP11-578F21.4,
MIEN1, PRRG3, AC091492.2, INSC, SRL, TSPY3, BAIAP3, CIAO3, STMND1, CEP104, CTD-2090I13.3, ZNF20, POLR3K, MNS1, HMGN1P37, NCR1, GOLGA6L5P, PIPSL, RPS11P6, C5orf63, LDHBP1, RPL23AP31, BNIP3P1, C1orf35, EIF2S2P2,
RP11-691N7.6, RP11-34P1.1, DYDC1, RPS26, GAGE1, TRUB2, HNRNPA1P3, STAG3L2, DBIL5P, CATSPERH, LSMEM2, RP11-532L16.1, MGMT, RP4-701O16.5, AC083899.1, CWF19L2, SEC14L4, CNDP1, PRKN, YBX1P1, CCL22, C17orf67, NDUFS6, RP11-12A20.7, ANAPC7
